Compounds and their targets, Probes & Drugs
Organism: Homo sapiens

PD180225: AKR1C3 (biochemical pActivity 4.96)
PD216782: AKR1C3 (biochemical pActivity 5.26)
PD217532: AKR1C3 (biochemical pActivity 5.28)
PD242601: AKR1C3 (biochemical pActivity 5.47); AKR1C2 (biochemical pActivity 4.53)
PD246654: AKR1C3 (biochemical pActivity 5.62); AKR1C2 (biochemical pActivity 5.2)
PD119845: AKR1C3 (biochemical pActivity 5.65); AKR1C2 (biochemical pActivity 5.89)
PD217423: AKR1C3 (biochemical pActivity 6.03); AKR1C2 (biochemical pActivity 4.89)
M-PHENOXYBENZOIC ACID FOR CIS-ISOMER: AKR1C3 (biochemical pActivity 6.17)
PD217522: AKR1C3 (biochemical pActivity 6.3)
N-p-Tolyl-anthranilsaeure: AKR1C3 (biochemical pActivity 6.44); AKR1C2 (biochemical pActivity 5.84)
PD217334: AKR1C3 (biochemical pActivity 6.46)
PD218003: AKR1C3 (biochemical pActivity 6.46; cellular pActivity 6.41)
Indomethacin analog 1: AKR1C3 (biochemical pActivity 6.66); PTGS1 (biochemical pActivity 4.31); AKR1C2 (biochemical pActivity 5.74)
N-(4-Acetylphenyl)anthanilic acid: AKR1C3 (biochemical pActivity 6.89); AKR1C2 (biochemical pActivity 6.4)
ASP-9521: AKR1C3 (biochemical pActivity 6.92; cellular pActivity 7.36)
PD217533: AKR1C3 (biochemical pActivity 6.96; cellular pActivity 7.75)
CHEMBL2172076: AKR1C3 (biochemical pActivity 7.28; cellular pActivity 7.5)
PD119843: AKR1C3 (biochemical pActivity 7.4); AKR1C2 (biochemical pActivity 6.29)
SN34037: AKR1C3 (biochemical pActivity 7.6; cellular pActivity 8.52)
AKR1C3-IN-9: AKR1C3 (biochemical pActivity 8.05)
PD005541: AKR1C3 (biochemical pActivity 8.16; cellular pActivity 8.49)
S19-1035: AKR1C3 (biochemical pActivity 8.52)
PD201579: AKR1C3 (biochemical pActivity 8.85)
Obafistat: AKR1C3 (biochemical pActivity 8.94)
SN 33690: AKR1C3 (cellular pActivity 5.91)
PD217179: AKR1C3 (cellular pActivity 6.05)
PD130007: AKR1C3 (cellular pActivity 6.12)
PD216939: AKR1C3 (cellular pActivity 6.35)
PD217426: AKR1C3 (cellular pActivity 6.46)
PD217159: AKR1C3 (cellular pActivity 6.66)
SN 33754: AKR1C3 (cellular pActivity 6.7)
PD216832: AKR1C3 (cellular pActivity 6.77)
PD218083: AKR1C3 (cellular pActivity 7.35)
PD217014: AKR1C3 (cellular pActivity 7.38)
PD217390: AKR1C3 (cellular pActivity 7.5)
PD217031: AKR1C3 (cellular pActivity 7.54)
PD217026: AKR1C3 (cellular pActivity 7.56)
PD216762: AKR1C3 (cellular pActivity 7.6)
EM1396: AKR1C3 (cellular pActivity 7.89)
AKR1C3-PROTAC-5: AKR1C3 (degrader); AR (degrader)
